# chylomicron

Organism: Homo sapiens
Source: Harmonizome dataset GO Cellular Component Annotations 2025
Set type: cellular component
Association: gene-cellular component associations from curated gene annotations
Measurement: association by literature curation

A large lipoprotein particle (diameter 75-1200 nm) composed of a central core of triglycerides and cholesterol surrounded by a protein-phospholipid coating. The proteins include one molecule of apolipoprotein B-48 and may include a variety of apolipoproteins, including APOAs, APOCs and APOE. Chylomicrons are found in blood or lymph and carry lipids from the intestines into other body tissues. (Gene Ontology, GO_0042627)

Genes (10):
APOA1, APOA2, APOA4, APOA5, APOB, APOC1, APOC2, APOC3, APOE, APOH

Link: http://amigo.geneontology.org/amigo/term/GO:0042627
